# muscular dystrophy-dystroglycanopathy

Organism: Saccharomyces cerevisiae S288C
Source: Alliance of Genome Resources disease annotations
Evidence codes: IEA electronic annotation

A congenital muscular dystrophy characterized by muscular dystrophy resulting from defective glycosylation of dystroglycan.

Associated genes (5):
- PMT3 (dolichyl-phosphate-mannose-protein mannosyltransferase PMT3): implicated via orthology, IEA based on tw (Dme)
- PMT6 (dolichyl-phosphate-mannose-protein mannosyltransferase PMT6): implicated via orthology, IEA based on tw (Dme)
- PMT2 (dolichyl-phosphate-mannose-protein mannosyltransferase PMT2): implicated via orthology, IEA based on tw (Dme)
- PSA1 (mannose-1-phosphate guanylyltransferase): implicated via orthology, IEA based on GMPPB (Hsa)
- PMT4 (dolichyl-phosphate-mannose-protein mannosyltransferase): implicated via orthology, IEA based on rt (Dme)

Further genes annotated to more specific terms (2):
MNN14, MNN4

Identifier: DOID:0112374
Synonyms: CMD due to dystroglycanopathy; congenital muscular dystrophy due to dystroglycanopathy; MDDG
Parent terms: is a congenital muscular dystrophy
Child terms with annotated genes: congenital muscular dystrophy-dystroglycanopathy type A (7); muscular dystrophy-dystroglycanopathy type B (7)
